# retinal degeneration

Organism: Homo sapiens
Source: GenCC gene-disease validity submissions

Genes (2):
- GNAT1 (G protein subunit alpha transducin 1): strong (autosomal recessive, G2P) PMID:26472407 PMID:27977773
- UBAP1L (ubiquitin associated protein 1 like): moderate (autosomal recessive, Ambry Genetics)

Identifier: MONDO:0004580
